HIGD1A (Homo sapiens): relations recorded in MSigDB transcription factor motif sets

HIGD1A has its expression controlled by CEBPA; ESRRA; SF1.